Gene list: CD33+ Myeloid
Species: Homo sapiens
Database: Enrichr library Human Gene Atlas
Set type: genes expressed above or below average in a tissue or tissue sample
Resource: http://biogps.org/downloads/

Genes (675):
ABHD13, ABHD5, ACAP2, ACOT9, ACTR2, ADA2, ADAM10, ADAM15, ADAM17, ADAP1, ADAP2, ADCY7, ADGRE1, ADISSP, ADPGK, AGFG1, AGO1, AGO4, AGPAT3, AGTPBP1, AHNAK, AIF1, AKAP10, AKAP13, AKIRIN2,
ALDH3B1, ALG13, ALG6, ALOX5, ANXA2P3, AOAH, AP1M1, AP1S2, AP5B1, APAF1, APLP2, APOBR, ARAP1, ARHGAP26, ARHGAP30, ARHGEF40, ARL5A, ARPC1B, ARPC3, ASAP1, ATF6, ATG16L2, ATG7, ATP11A, BCL6,
BCLAF1, BICD2, BLVRA, BNIP2, BOD1L1, BRI3, BST1, C1orf162, C2orf68, C9orf72, CA5BP1, CACFD1, CAMK2B, CAP1, CAPG, CAPN2, CARD6, CARD8, CARD9, CARS2, CASP1, CAST, CASZ1, CCDC22, CCDC88B,
CCNL1, CCNY, CCR1, CCR2, CD101, CD14, CD163, CD1D, CD300C, CD300LB, CD302, CD33, CD36, CD44, CD83, CD84, CD86, CD93, CDA, CDC42, CDC42EP3, CEBPD, CEBPG, CEP350, CERT1,
CFLAR, CFP, CHD1, CHKB, CHMP1B, CHST15, CITED2, CITED4, CKAP4, CLCN7, CLEC4A, CLEC4D, CLEC5A, CLEC7A, CMTM6, CMTM7, COMMD5, COQ2, CORO1B, COTL1, CPD, CPEB3, CPPED1, CPVL, CR1,
CREB5, CREG1, CSF1R, CSF2RA, CSGALNACT2, CSRNP1, CTBS, CTDSP2, CTSA, CTSS, CTSZ, CUX1, CWC25, CXCL2, CXCL8, CYBB, CYP1B1, DAZAP2, DDX21, DDX39B, DDX3X, DDX3Y, DDX46, DDX52, DENND3,
DENND4B, DHH, DIAPH1, DIAPH2, DIS3, DMXL2, DNAJC13, DNASE1L1, DOCK11, DOCK2, DOCK5, DPP8, DPYD, DUSP1, DUSP3, DUSP6, E2F3, EDEM3, EGR1, EGR2, EHBP1L1, EIF1, EIF4EBP2, EIF5, ELOA,
ENGASE, EPHB2, EVI2B, EXOC3, F5, FAAP100, FAR1, FASTKD5, FBXL5, FBXO33, FBXW11, FCAR, FCGR1BP, FCN1, FER1L4, FERMT3, FES, FEZ2, FGD2, FGL2, FGR, FHIP1B, FKBP15, FOS, FOSB,
FOSL2, FPR1, FRAT1, FRY, FTH1, FUT4, FYB1, GAB2, GABPB1-IT1, GALNS, GALNT1, GAS7, GASK1B, GIT2, GLA, GLB1, GLIPR1, GLT1D1, GMEB2, GNAI2, GNS, GPAT3, GPR25, GRB2, GRK2,
GRK6, HACD4, HADHA, HBEGF, HCAR3, HCK, HCLS1, HDAC4, HDHD5, HEATR3, HELZ, HFE, HGSNAT, HIPK1, HIPK3, HK2, HK3, HLA-DRB4, HLX, HNMT, HOMER3, HSPBAP1, HUS1, IDS, IDUA,
IER2, IFFO1, IFI44, IFNGR2, IGHMBP2, IKBKG, IL10RB, IL13RA1, IL17RA, IL1B, IL27RA, IL6R, IL6ST, IMPDH1, ING1, INO80, INPPL1, IQGAP1, IRAK3, IRF5, IRS2, ITGAM, ITGB2, ITPR2, ITPRID2,
ITPRIP, ITSN2, IVNS1ABP, JAK2, JAML, JMJD1C, JMJD6, JUN, JUNB, JUND, KCNK6, KCTD12, KDM1B, KDM2A, KDM6B, KDM7A, KIAA0930, KIN, KLF10, KLF11, KLF4, KLF6, KLF7, LGALS2, LGALS8,
LGALS9, LILRA1, LILRA2, LILRA6, LILRB1, LILRB2, LILRB3, LOC100286937, LOC100288387, LOC114224, LOC150166, LOC219854, LOC255809, LOC340061, LOC401284, LOC51132, LPAR2, LPCAT2, LRRC25, LRRC8D, LRRFIP1, LRRK2, LRSAM1, LTA4H, LTB4R,
LYST, LYZ, M6PR, MACROH2A1, MAFB, MAFG, MAGOH, MANBA, MAP2K6, MAP3K3, MAPK14, MAPKAPK3, MARCHF1, MAVS, MCEMP1, MCL1, MCMBP, ME2, MED13L, MEF2A, MEGF9, METTL9, MFNG, MFSD1, MGC15912,
MGC2752, MILR1, MIR22HG, MIS18BP1, MKNK1, MLKL, MLLT10, MLX, MLXIP, MOB1A, MOSPD2, MPEG1, MPP7, MRPL33, MS4A6A, MSH3, MTF1, MTMR11, MTMR12, MTMR14, MTMR6, MTPN, MYD88, MYO1G, MYO5A,
MYO9B, NAAA, NADK, NAGA, NAGPA, NAIP, NBEAL2, NBPF10, NCF2, NCOA2, NDUFB3, NEAT1, NFIL3, NFKBIA, NFKBIZ, NIPBL, NKIRAS2, NLRP1, NLRP12, NLRP3, NOD2, NOTCH2, NOTCH2NLA, NR4A2, NUDT16,
NXF1, NXPE3, OAS3, OS9, OSBPL10, OTULINL, P2RX1, PADI4, PAK2, PARP12, PCBP2, PCGF1, PCGF3, PCNX1, PCSK5, PDCD6IP, PDPK1, PECAM1, PELI1, PEX16, PGM2, PHACTR2, PHF20L1, PHF21A, PHIP,
PHKA2, PHKB, PIAS1, PICALM, PIGA, PILRA, PLAGL2, PLAUR, PLBD1, PLCB1, PLCB2, PLEC, PLEKHB2, PLEKHG2, PLEKHM1, PLK3, PLPBP, PLSCR1, PLXDC2, PLXNB2, PLXND1, PPFIA1, PPM1F, PPP1R15A, PPP1R15B,
PPT1, PRAM1, PRCP, PRKCD, PRMT2IP, PROSER2, PSAP, PTAFR, PTGER4, PTPRC, PTPRE, PYGL, QKI, QPCT, RAB11FIP1, RAB27A, RAB31, RAB32, RAB5IF, RABIF, RAD51, RALB, RASGRP4, RASSF2, RASSF4,
RBM15B, RBM4, RBMS1, RBP7, RC3H1, REEP5, REL, RELCH, RELT, RETN, RGS14, RGS2, RILPL2, RIPK2, RNASE6, RNASET2, RNF130, RNF135, RNF139, RNF24, RP3-402G11.5, RRP12, RUNX1, RXRA, S100A12,
S100A8, SAMHD1, SBNO2, SCAF4, SCO2, SCPEP1, SCYL2, SEC23B, SEC31A, SEMA4A, SERPINB1, SERPINB8, SERTAD2, SETX, SF1, SGK1, SGSH, SH2B3, SH3BGRL, SH3BP2, SHKBP1, SIGLEC15, SIGLEC7, SIGLEC9, SIN3B,
SIRAL1, SIRAL2, SIRT7, SKAP2, SLA, SLC11A1, SLC12A7, SLC15A3, SLC22A15, SLC24A4, SLC2A3, SLC2A9, SLC31A2, SLC35A1, SLC35E1, SLC36A1, SLC37A2, SLC71A2, SLC7A7, SLC9A8, SLFN12, SNX13, SOD2, SON, SORT1,
SP3, SPEN, SPG11, SPG21, SPHK2, SPIN1, SPTLC2, SRD5A1, SRGAP2, SRGN, SRSF5, SSU72, ST3GAL6, STAB1, STAC3, STAM2, STK11IP, STK17B, STK38L, STX10, STX11, SULT1A1, SUMF1, SWSAP1, SYK,
TAF1, TAOK1, TASL, TBC1D9B, TBL1X, TBXAS1, TCIRG1, TDG, TET2, TFEC, TGOLN2, THEMIS2, TIPARP, TKT, TLE4, TLR2, TLR4, TLR5, TLR6, TLR8, TM9SF4, TMBIM4, TMED5, TMEM127, TMEM143,
TMEM164, TMEM175, TMEM33, TMX4, TNFAIP2, TNFAIP3, TNFRSF1B, TNFSF12, TNFSF13, TOM1, TOP3A, TOR1A, TOR1AIP1, TOR2A, TPP1, TRA2B, TREM1, TREX1, TRIB1, TRIM25, TRIM27, TRIM38, TRMO, TRMT2A, TSC22D2,
TSHZ3, TSPO, TTC17, TTC31, TTC7A, TTYH3, TUT7, TYK2, TYMP, TYROBP, UBR4, UBXN11, USP15, USP16, USP3, USP4, USP48, USP8, VAMP3, VCAN, VCP, VCPIP1, VDR, VENTX, VNN3P,
VPS26C, VPS41, VPS54, VPS9D1, VSIR, WAS, WASHC4, WDFY2, WDFY3, WFDC8, WWP2, XAF1, YPEL2, YPEL5, YTHDF3, ZBTB43, ZCCHC4, ZDHHC7, ZFAND5, ZFC3H1, ZFP36, ZNF710, ZNF787, ZSWIM6, ZXDC
